Gene set: MNX1-AS2
Species: Homo sapiens
Database: Enrichr library lncHUB lncRNA Co-Expression
Set type: genes whose expression correlates most with the named gene across public RNA-seq samples
Resource: https://amp.pharm.mssm.edu/lnchub/

Genes (100):
SPIRE2, TJP3, STAP2, SMIM31, CCDC183, TSEN54, KRTAP5-1, PYM1, SERF2, NPDC1, C19orf48P, HEBP2, NOXA1, GMPPB, SMIM22, QARS1, SGSM3, TPRN, PRSS8, SSR4, SLC37A1, PYCR1, ARRDC1, EXD3, EFNA4,
UQCC3, LRRC26, TMED3, ADCK5, ATP2C2, HID1, GMPPA, TMEM63A, CENPX, CFAP298, RPL36A, ARF5, PAXX, PRR5-ARHGAP8, SPDEF, RPL18, SLC26A6, SSNA1, SLC44A4, CREB3L4, GFUS, KRTCAP3, RASSF7, FAAH, DPH7,
CRACR2B, ICA1, TMEM184A, NMRAL1, MRPL41, TRPM4, LSM7, DPM3, LRRC45, PICK1, RPL29, TMEM210, SAXO5, CAPN10, MMEL1, FSCN3, ZSCAN16, ENTPD6, ZNF692, TRAPPC6A, RPS15, FBXL8, SYNE4, LPAR2, ZNF524,
PLPP2, DUS1L, C9orf152, LENG9, RPL7A, PRAC2, SIGIRR, BICDL2, OAZ3, ARHGAP8, LLGL2, ZNF511, MNX1, RABEP2, RPL14, NANS, C19orf73, NME3, PRAC1, ACTL10, EIF2B4, RPL36, STX19, RABL6, PNKP
